hsa-miR-3664-5p
Homo sapiens, Harmonizome dataset TargetScan Predicted Nonconserved microRNA Targets

Link: http://www.targetscan.org/cgi-bin/targetscan/vert_70/targetscan.cgi?mirg=hsa-miR-3664-5p
Set type: microRNA
Association: target gene-microRNA associations predicted using nonconserved miRNA seed sequences
Measurement: association by computational motif search

Genes (439):
COL9A3, ANKRD49, LRRTM3, GOLGA6L6, KLHL15, SLC16A14, DNAJC12, DNAJC16, MRPL20, DYNC2H1, HSD17B6, TDRD6, COL6A1, G3BP2, ATP1B4, OR4C11, PGS1, KCND2, VPS13A, RHAG, CYP39A1, ZNF407, CFHR5, SZT2, PLSCR1,
PLS1, RASGRF1, BCL2L11, PEG10, GOLGA6L1, LAMP1, ZBTB1, CCDC91, CRISPLD1, SLC30A1, XIAP, PRLR, PDC, ZMYM5, GAD1, NLRP1, HBEGF, IQUB, EMC1, ASAP1, OR51E1, CCDC146, MOG, YIPF6, CEP120,
PDP1, CPNE3, LIX1, ZNF572, CTSG, TMEM11, SCN1A, DCBLD2, GPR75-ASB3, C1orf162, FKBP11, PCDH11X, PCBP2, DPP8, INPP4A, TTC4, ASB3, KRTAP4-3, NOX4, ID4, CREBL2, HLTF, ARRDC4, MTRNR2L7, TIMCC,
ANKRD1, BNC2, CIAO1, DSG2, ADGRG5, PTPRQ, ZNF536, FOXK2, SPMIP4, AGBL5, TMEM217, CDC27, CCDC85A, PCDH11Y, MET, HPS5, SH3KBP1, EGFR, ANGPTL3, KIAA0040, VMA21, GAS2, TRMT13, MIMS2, ATP6V1C1,
FGF9, ORC2, CYP4V2, BPHL, CAPN7, JAG1, FYRD1, VEPH1, TMEM38B, TMEM185A, ZNF33A, UTP15, SIRT4, PKP2, ERCC4, RNF168, KCNAB1, GFAP, SMIM15, CEACAM6, CNOT6L, BRD1, NUDT15, UBE4A, ZNF716,
SIGLEC1, CD84, ITK, NF1, CARINH, SRFBP1, PDE10A, IRAG1, ZIK1, MMP24, C1QTNF2, CCSER1, TDRD7, RNF138, ALKAL1, MSANTD4, RPE, ANP32A, ACSS3, ABLIM1, ZNF655, SETBP1, PHIP, UBN1, DROSHA,
ZNF33B, ISL2, PLA2G5, SRD5A2, ARID1B, SMAD1, FAM47E, CHRNA10, ABHD15, CCL22, AP2B1, CTDSP2, CEP126, PAIP2B, LIAT1, BCOR, PARP11, DCP1A, ZBTB38, NMNAT1, RGPD1, PIWIL4, GABARAPL2, GABRA1, ZBTB14,
SLC16A1, ELF1, PPARA, CPNE4, AGO4, UBE2E1, ZDHHC15, CASR, C10orf88, TNKS2, LHFPL6, STRADB, TRIM26, AADACL3, DNAJC27, PBRM1, MTNAP1, HAUS1, CHML, CFLAR, GASK1B, ANKRD28, RELN, RNF128, RLBP1,
EMB, SLC2A13, CTBS, EDRF1, SMIM8, RAD52, TOR1AIP2, REEP3, TERF1, MYL12A, ZC3H8, G6PC2, CASP10, SLC10A7, DYNAP, EFCAB5, CAV3, CHN1, RBFA, PROM1, GLS2, NRIP3, PCDHGA8, USP9Y, WDR44,
FKBP9, PVR, KTN1, PAX4, FFAR4, DNAAF11, ECE2, SQSTM1, TRAK1, GPATCH1, TIFA, DIS3L, SPATA12, SGO1, ZNF326, ITPRID1, ANO5, F3, MTCL1, PIPOX, AHCY, LAYN, MRTO4, TMEM123, CCNYL1,
WDR5, KIT, MERTK, ARFGAP3, SMYD2, ALS2, ZNF121, PLEKHA1, ICA1L, GPX8, SYNJ1, GRHL1, PBLD, DACH1, NIPA2, RUFY4, WWOX, TXNDC9, NEMP1, MGP, PMS2, CSTF2T, PGPEP1, GPM6A, PSKH1,
THOC2, VANGL1, ADAMTSL3, C11orf16, ADCYAP1, CSPG5, ENOX1, TRIM4, R3HDM1, COX10, BTNL8, TMPRSS4, SLC35A3, FAM229B, LRIT2, NMT2, CDH16, SIGLEC10, FAM234B, DLGAP4, TMPRSS11BNL, NRG4, PSG1, SAMD12, LAMC1,
OTUD1, FCF1, SLC9A4, DCTN4, ROCK1, LUC7L, ASL, NR4A3, ILDR2, SCRN3, DDX60, ADAT1, GOSR1, UBXN2A, AGFG1, SLC15A1, EXOC3L4, SLC15A2, PTPRJ, LRRC23, POFUT4, NUP35, SPEM2, SLC30A5, PCNX1,
ATP6V0A2, PDCL, SRXN1, LARP1B, JUND, MASTL, TRAF2, ZSCAN20, ATP11B, NANP, AOX1, OPRM1, C14orf39, TLR4, MARCHF1, ATP1B3, B4GALT6, MTF2, NR0B1, GTF2E2, ESM1, CCER1, UFM1, HK1, PPP1R3B,
PGAM1, SERINC1, SLCO1B1, CTSE, HIPK1, CSNK1G3, FGB, CYBRD1, DHX30, TSHR, MSL1, ASH1L, GCSAML, RAD54B, RUNDC3B, PDE6A, ABCC4, ADAM18, NETO1, SEM1, CFI, PSG4, WARS1, CNTNAP3, PCDHB11,
PGAM4, NLGN4X, ASXL1, ZNF74, DNAJC22, FAM107A, FAM78B, CPM, TRAPPC2, RIPPLY3, RNLS, ZNF813, PSG7, H2AZ2, NMD3, MATCAP2, PLSCR4, FCAR, ZNF34, MTMR8, EXOC4, TGFBR3, QTMAN, TBL1XR1, RPP38-DT,
SYNGR3, DSG3, TMC7, ZNF140, SLC35G2, TMEM35B, ROCK2, QNG1, NANOS1, PIGC, CD2AP, AKAP6, SIX4, CIP2A, GPATCH2, SLC6A19, RNF213, ASF1A, KLF8, ZNF549, SYS1, BLOC1S2, B4GALT5, CNTN4, CEP57L1,
GALNT7, AMACR, FAM53A, ZBTB22, PEG3, MINPP1, VNN1, COL21A1, SLC13A5, OCRL, FRZB, PRKAA1, GALR1, JPH2
